Organism: Homo sapiens
Source: Gene Ontology annotations
Aspect: molecular function
Evidence codes: IBA biological aspect of ancestor; IDA direct assay; IEA electronic annotation; ISS sequence or structural similarity

Genes annotated directly (3):
- MCOLN1 (mucolipin TRP cation channel 1): enables, ISS; IEA
- TPCN1 (two pore segment channel 1): enables, IDA PMID:23063126; IDA PMID:24776928; IEA
- TPCN2 (two pore segment channel 2): enables, IDA PMID:23063126; IDA PMID:30860481; IDA PMID:32167471; IBA

GO term: intracellularly phosphatidylinositol-3,5-bisphosphate-gated monatomic cation channel activity
Enables the transmembrane transfer of cations by a channel that opens when phosphatidylinositol-3,5-bisphosphate has been bound by the channel complex or one of its constituent parts.
Identifier: GO:0097682
Synonyms: intracellular phosphatidylinositol-3,5-bisphosphate-sensitive monatomic cation channel activity
Parent terms: is a intracellularly ligand-gated monoatomic ion channel activity; is a ligand-gated monoatomic cation channel activity
